# lysinuric protein intolerance

Organism: Rattus norvegicus
Source: Alliance of Genome Resources disease annotations
Evidence codes: IEA electronic annotation

An amino acid metabolic disorder characterized by the body's inability to effectively break down lysine, arginine and ornithine and by renal hyperdiaminoaciduria, especially lysinuria, and by impaired formation of urea with hyperammonemia after protein ingestion. It has material basis in homozygous or compound heterozygous mutation in the amino acid transporter gene SLC7A7 on chromosome 14q11.

Associated genes (1):
- Slc7a7 (solute carrier family 7 member 7): implicated via orthology, IEA based on SLC7A7 (Hsa), Slc7a7 (Mmu), slc7a7 (Dre)

Identifier: DOID:0060439
Synonyms: dibasic amino aciduria II; Hyperdibasic Aminoaciduria; LPI; LPI - Lysinuric Protein Intolerance; SLC7A7-related condition
Parent terms: is a amino acid metabolic disorder
